Organism: Homo sapiens
Source: ChEA3 tissue library, upper GI
Content: genes co-expressed with the factor in samples of this tissue

Co-expressed genes (300):
MAGEB6B, AC006328.9, RP11-59K5.1, DNAJA1P6, RP11-618I10.3, AC079780.3, VDAC1P12, NMD3P2, RP11-50I19.1, FAM8A6P, DNAJC8P1, BTF3P15, HSPE1P24, OSBPL9P3, DNM1P17, RP11-359H3.4, RP11-603B13.1, ABHD17AP9, AP006294.2, OR7E159P, RP11-356O22.4, RP11-539D10.1, RP11-174E22.2, HIGD1AP3, RP11-67H24.1,
CDY12P, CDY13P, RP11-1072N2.4, RP11-472F19.1, CTB-31C7.3, OR6N1, SETP15, IL25, RP11-554L12.3, AC009947.5, RP11-234P3.2, IGHVII-30-1, AC006022.4, GPR101, ZCCHC13, OR2AS2P, RP1-56K13.6, RP11-286H14.1, RP11-468N14.1, CH507-254M2.5, CTD-2020P22.1, DEFB125, GS1-383H3.6, RP11-432M8.14, RP11-656A10.1,
SLC9A3P1, RP11-14J7.7, GS1-542M4.3, TUBB4BP1, DEFB128, OR5M13P, CT47A7, IGLJ5, RP11-485B17.12, RP11-89K18.1, KRTAP26-1, RP11-428G5.6, OR4K8P, RP11-781P14.3, RP11-358N4.6, ENSAP3, CTD-2206N4.1, FAM166AP5, FXYD6P3, IGLV3-17, LA16C-4G1.4, OR5M8, RP11-182E14.1, RP11-32D4.1, RP11-360K13.2,
RP11-443C10.3, RP11-548K12.11, RP11-666O2.1, RP11-762J3.1, RP11-983C2.1, RP11-163O19.11, RP11-149P14.1, STARP1, OR6K4P, PHB1P14, RP11-486O13.3, SLC25A15P1, OR51L1, RP4-562D20.2, RP11-286H14.2, AC083760.1, AC009518.3, IGLVV-58, RP11-2G1.3, RP11-404F10.6, TRGV11, AB019438.66, ABC8-43014700C16.1, ABC9-43961700F1.1, ABHD17AP7,
ABHD17AP8, AC002486.3, AC004386.3, AC005042.1, AC005609.2, AC006328.1, AC006335.10, AC006335.6, AC006366.3, AC006499.9, AC006989.2, AC007064.29, AC007274.5, AC007322.3, AC007322.5, AC007742.3, AC007967.2, AC008622.1, AC008641.1, AC008984.5, AC009121.1, LINC03052, AC009892.2, AC010086.5, AC010141.1,
AC010141.4, AC010141.8, AC010518.2, AC010518.3, AC011380.1, AC012005.2, AC012363.1, AC013269.5, AC016734.1, AC018902.1, AC022210.1, AC023274.4, AC024361.1, AC026449.1, AC027124.3, AC055866.1, AC062016.1, AC069499.1, AC073130.2, AC073987.2, AC074033.1, AC078974.2, AC080002.1, AC083939.1, AC091069.1,
AC091304.1, AC092628.3, AC097499.2, AC098784.1, AC103563.6, AC104581.1, AC105009.1, AC107399.1, AC126407.1, AC133104.2, AC137527.2, AC137675.1, AC151960.1, AC226150.3, AE000659.41, AF196972.10, AF228730.5, AKIRIN2P1, AL049872.1, AL135842.1, AL138751.1, AL158839.1, AL162151.3, AL162426.1, AL356135.1,
AL645922.1, AP000244.11, AP000350.8, AP000358.5, AP000435.3, AP000457.2, AP000859.4, AP001506.1, AP001888.1, AP006288.1, APOBEC3AP1, ARL2BPP10, B3GNT2P1, B3GNTL1P2, BNIP3P2, BNIP3P6, BOD1P2, BPY2DP, XTBD1P1, XTBD1P2, XTBD1P3, CDY15P, CDY17P, CDY19P, CDY1B,
CDY20P, CDY2B, CDY8P, CH17-184J24.2, CH17-184J24.3, CH17-184J24.4, CH17-212P11.6, CH17-219N22.1, CH17-220P3.1, CH17-220P3.2, CH17-220P3.3, CH17-223I5.10, CH17-223I5.7, CHEK2P4, CHEK2P5, CNN2P11, COX17P1, CR753845.1, CR759815.1, CR847794.1, CRIP1P1, CRYGGP, CSTP2, CT47A1, CT47A10,
CT47A2, CT47A3, CT47A4, CT47A5, CT47A8, CT47A9, CTC-233O10.1, CTC-360J11.6, CTC-457E21.7, CTD-2008P7.7, CTD-2011G17.1, CTD-2031P19.4, CTD-2132H18.3, CTD-2132H18.5, CTD-2151A2.2, CTD-2194M22.1, CTD-2197M16.1, CTD-2200P10.3, CTD-2331H12.9, CTD-2335L22.6, CTD-2351A8.1, CTD-2358C21.2, CTD-2579N5.4, CTD-3073N11.7, CTD-3187F8.7,
CTD-3216D2.4, CXorf51A, CYCSP27, CYCSP30, CYCSP42, CYCSP44, CYP2A7P1, CYP2C56P, CYP2C59P, CYP3A137P, CYP4F36P, DASS-23B5.2, DASS-397D15.4, DASS-397D15.5, DDX39BP1, DEFA11P, DEFA7P, DEFB108C, DEFB115, DEFB116, DLGAP5P1, DNAJC19P2, DBET, E2F6P2, EIF4A3P1,
FABP12P1, FAM166AP10, FAM197Y1P, FAM8A5P, FAM90A21P, FGFR1OP2P1, FGFR3P1, FTH1P9, FTLP13, FTLP16, GAGE12C, GAGE12D, GAGE12H, GAPDHP17, GAPDHP53, GCNT1P4, GEMIN2P1, GNG5P1, GPM6BP1, GPM6BP2, GPM6BP3, GRAMD4P6, GS1-309P15.3, GTF2IP22, GU182338.2

Transcription factor: HES3 (hes family bHLH transcription factor 3)
